Gene set: TG(16:0/22:5(4Z,7Z,10Z,13Z,16Z)/20:3n6)
Species: Homo sapiens
Database: Harmonizome dataset HMDB Metabolites of Enzymes
Link: http://www.hmdb.ca/metabolites/HMDB44461
Set type: metabolite
Association: protein-metabolite associations by manual literature curation
Measurement: association by literature curation

Genes (34):
APOA1 APOA4 APOA5 APOB APOC3 APOE CD36 CEL CES1 CETP CPT1A CPT1B CPT2 DGAT1 DGAT2 LIPA LIPC LIPE LIPF LIPG LPL MGLL MOGAT1 MOGAT2 MOGAT3
MTTP P4HB PLB1 PNLIP PNLIPRP1 PNLIPRP2 PNPLA3 PNPLA4 SLC27A1
